Organism: Mus musculus
Source: Gene Ontology annotations
Aspect: biological process
Evidence codes: IEA electronic annotation; ISO sequence orthology

Genes annotated directly (2):
- Acvr1c (activin A receptor, type IC): involved in, IEA; ISO
- Nodal (nodal growth differentiation factor): involved in, IEA; ISO

GO term: negative regulation of chorionic trophoblast cell proliferation
Any process that stops, prevents or reduces the frequency, rate or extent of chorionic trophoblast cell proliferation.
Identifier: GO:1901383
Synonyms: down regulation of chorionic trophoblast cell proliferation; down-regulation of chorionic trophoblast cell proliferation; downregulation of chorionic trophoblast cell proliferation
Parent terms: is a negative regulation of cell population proliferation; is a regulation of chorionic trophoblast cell proliferation
Regulates: negatively regulates chorionic trophoblast cell proliferation
